# Skin erosion

Organism: Homo sapiens
Source: Human Phenotype Ontology gene annotations

A discontinuity of the skin exhibiting incomplete loss of the epidermis, a lesion that is moist, circumscribed, and usually depressed.

Genes with this phenotype in their diseases (29):
- ARL6IP6 (ARF like GTPase 6 interacting protein 6): Cutis marmorata telangiectatica congenita (ORPHA:1556, very frequent)
- ATP2C1 (ATPase secretory pathway Ca2+ transporting 1): Hailey-Hailey disease (ORPHA:2841, very frequent)
- COL2A1 (collagen type II alpha 1 chain): Dysspondyloenchondromatosis (ORPHA:85198, very frequent)
- COL7A1 (collagen type VII alpha 1 chain): Autosomal dominant generalized dystrophic epidermolysis bullosa (ORPHA:231568, occasional); Autosomal recessive generalized dystrophic epidermolysis bullosa, intermediate form (ORPHA:89842, frequent); Localized dystrophic epidermolysis bullosa, pretibial form (ORPHA:79410, occasional); 1 more
- CSTA (cystatin A): Acral peeling skin syndrome (ORPHA:263534, occasional)
- DSP (desmoplakin): lethal acantholytic epidermolysis bullosa (OMIM:609638, 3/3)
- ECM1 (extracellular matrix protein 1): lipoid proteinosis (OMIM:247100, 1/10)
- EPHB4 (EPH receptor B4): Meige disease (ORPHA:90186, frequent)
- GATA1 (GATA binding protein 1): Congenital erythropoietic porphyria (ORPHA:79277, frequent)
- GNA11 (G protein subunit alpha 11): Cutis marmorata telangiectatica congenita (ORPHA:1556, very frequent)
- ITGB4 (integrin subunit beta 4): Epidermolysis bullosa simplex with pyloric atresia (ORPHA:158684, frequent)
- KIT (KIT proto-oncogene, receptor tyrosine kinase): Cutaneous mastocytoma (ORPHA:79455, occasional)
- KRT1 (keratin 1): Annular Epidermolytic Ichthyosis 2 (OMIM:620148, 4/4)
- KRT10 (keratin 10): ichthyosis, annular epidermolytic 1 (OMIM:607602, 2/2)
- KRT14 (keratin 14): Autosomal recessive generalized epidermolysis bullosa simplex (ORPHA:89838, frequent); Localized epidermolysis bullosa simplex (ORPHA:79400, occasional)
- KRT5 (keratin 5): Autosomal recessive generalized epidermolysis bullosa simplex (ORPHA:89838, frequent); Localized epidermolysis bullosa simplex (ORPHA:79400, occasional)
- LAMA3 (laminin subunit alpha 3): Severe generalized junctional epidermolysis bullosa (ORPHA:79404, very frequent); Laryngo-onycho-cutaneous syndrome (ORPHA:2407, frequent)
- LAMB3 (laminin subunit beta 3): Severe generalized junctional epidermolysis bullosa (ORPHA:79404, very frequent)
- LAMC2 (laminin subunit gamma 2): Severe generalized junctional epidermolysis bullosa (ORPHA:79404, very frequent)
- LMNA (lamin A/C): Restrictive dermopathy (ORPHA:1662, very frequent)
- NAXE (NAD(P)HX epimerase): encephalopathy, progressive, early-onset, with brain edema and/or leukoencephalopathy, 1 (OMIM:617186)
- PLEC (plectin): Epidermolysis bullosa simplex with pyloric atresia (ORPHA:158684, frequent); PLEC-related intermediate epidermolysis bullosa simplex without extracutaneous involvement (ORPHA:79401, frequent)
- PORCN (porcupine O-acyltransferase): Focal dermal hypoplasia (ORPHA:2092, frequent)
- PPOX (protoporphyrinogen oxidase): variegate porphyria, childhood-onset (OMIM:620483, 1/1); Variegate porphyria (ORPHA:79473, frequent)
- RIPK4 (receptor interacting serine/threonine kinase 4): CHAND syndrome (ORPHA:1401)
- TGM5 (transglutaminase 5): Acral peeling skin syndrome (ORPHA:263534, occasional)
- UROD (uroporphyrinogen decarboxylase): Hepatoerythropoietic porphyria (ORPHA:95159, frequent)
- UROS (uroporphyrinogen III synthase): Congenital erythropoietic porphyria (ORPHA:79277, frequent)
- ZMPSTE24 (zinc metallopeptidase STE24): Restrictive dermopathy (ORPHA:1662, very frequent); restrictive dermopathy 1 (OMIM:275210, 7/7)

Identifier: HP:0200041
Parent terms: is a Localized skin lesion
